Organism: Homo sapiens
Source: miEAA, NPInter precursor

microRNAs (1):
hsa-mir-6766

microRNA set: FAM170B-AS1
